# positive regulation of mediator complex assembly (GO:2001178)

Organism: Homo sapiens
Source: miEAA, GO Annotations indirect mature

microRNAs (3):
hsa-let-7b-5p, hsa-miR-21-3p, hsa-miR-324-3p
